# PATZ1 (POZ/BTB and AT hook containing zinc finger 1)

Organism: Homo sapiens
Source: ChEA3 tissue library, muscle
Content: genes co-expressed with the factor in samples of this tissue

Co-expressed genes (300):
PBX2, ZCCHC3, MACROH2A2, ISYNA1, MGAT3, BCL9, SMO, DIPK1B, TRIM28, JUP, CPSF1, WDR6, SSBP3, KLHDC8B, MEX3A, PHC1, PYGO2, STRN4, HNRNPA0, SALL2, RNF44, CENPVL1, RP11-141O19.1, MARCKSL1, CBX2,
ARID1A, ZNF74, VANGL2, CHST10, NXPH2, LSR, DCAF15, COL18A1, ZNF48, IGSF3, CENPVL3, EFNA1, RABL6, ZNF362, ATXN7L3B, IGF2BP1, GNAS, DDR1, PRRC2B, HIC2, ILF3, PTOV1, BAG6, DHX30, ZNF512B,
H1-10, TELO2, HAPLN4, HCFC1, PRRC2A, KHDRBS1, PRDM11, TSEN54, ELFN1, GCK, FOXP4, SNRNP200, DMRTC1B, SHC2, KCNN2, PPP1R26, LLGL1, LLGL2, ZNF711, LRFN1, DCHS1, GATA4, CACFD1, ZNF629, SOX12,
CGNL1, PHF24, EDC4, CABLES2, CCAR2, PTH1R, ASH2L, LSM14A, FGFR3, NINL, PAK4, ZNF689, TRIM24, FBN3, NUP62, TMEM88, CIRBP, TEAD3, EFNA2, ZMYM3, HAND1, KIF26A, ZNF219, TMEM185A, SPTBN2,
TMEM125, XRCC1, SMARCB1, SRF, MAGEF1, GPR27, HNRNPUL1, CPXM1, LDB1, MDFI, KHSRP, ZNF282, F7, ZBTB12, ZNF687, MTA1, SMARCA4, ERBB2, DGCR2, CRAMP1, DSG2, FIGNL2, TLNRD1, CHERP, ITM2C,
WBP11, MDK, RAI1, SEPHS1, NELFA, NYNRIN, LRATD2, MAZ, TGIF2, POLD1, GPRASP2, PRKCZ, PPP5C, FAM241B, SPSB4, MAML1, RHOT2, DVL2, XAB2, PAFAH1B3, GOLGA2P7, DCAF7, SF3A1, ZNF467, SIPA1L2,
GTF3C5, PIAS4, CDC34, FLOT2, PAGR1, SPINDOC, MYRF, DMRTC1, PELP1, LIMD2, SMG5, ARID3A, NLGN3, QARS, ZNF384, COQ8B, ADGRL1, RHOBTB2, MARK2, CAMSAP3, UNK, ACVR1B, PLAGL2, CASKIN2, EMID1,
PTPRD, ZNF496, CERS4, KIF26B, RBM10, PPP2R1A, OGDHL, C16orf96, C2CD4C, CIB2, LAPTM4B, PHF21B, DAB2IP, RAC3, DSC2, ANP32A, TAB1, PLEKHG4B, AHCY, TSC2, ARHGEF16, MYCN, AAMP, USP11, UPF1,
PNMA3, ZBTB5, CCDC183, QPRT, PLCG1, RALY, EFNB2, SEMA5B, MCM3, NAA40, SLC5A6, EPHB3, MKRN1, TMEM141, HDAC5, RPS6KA1, TNRC18, LARP1, LPAR2, JPH3, SF3A2, SIX5, AKAP8L, GATA5, OBSL1,
SEPTIN5, GPRIN2, PCDH7, CDC42BPG, TSPAN18, APBB1, NR2F6, MEIS3P2, SAFB, TEAD2, DHRS13, REXO1, BCOR, ADNP, KCNH2, ZNF428, SLC25A6, KCNA5, MAGED2, WNT11, VASH1, RADIL, CTB-50L17.10, TUBB8B, DVL3,
POLDIP3, NISCH, LINGO1, PCDHB2, ELAVL1, SAMD1, RALGDS, BAP1, FBXL19, CCDC8, PRKAR1B, H3-3A, AKIRIN1, CASC3, EPOR, RP11-364B14.3, SMIM1, KNDC1, GID8, MIDN, SLC27A3, DSC3, C1orf226, CHD4, RP11-554D14.2,
NUDT10, PKN3, ZNRF3, RTN4R, SACK1H, LRRC14, PLPPR3, COL9A2, ASPG, TMC6, MCRS1, RCOR2, BAMBI, EMILIN2, EFNB3, SREBF2, NKX2-6, UBE2O, PRMT6, ENTREP2, GPR143, PCDHA11, CADM4, SMAD6, GBA2
